# double-stranded DNA helicase activity

Organism: Sus scrofa
Source: Gene Ontology annotations
Aspect: molecular function
Evidence codes: IEA electronic annotation

Catalysis of the reaction: ATP + H2O = ADP + phosphate, in the presence of double-stranded DNA; drives the unwinding of a DNA helix.

Genes annotated directly (3):
- UPF1 (UPF1 RNA helicase and ATPase): enables, IEA
- RECQL (RecQ like helicase): enables, IEA
- IGHMBP2 (immunoglobulin mu DNA binding protein 2): enables, IEA

Identifier: GO:0036121
Synonyms: double-stranded DNA-dependent ATP-dependent DNA helicase activity; double-stranded DNA-dependent ATPase activity; dsDNA-dependent ATP-dependent DNA helicase activity; dsDNA-dependent ATPase activity
Parent terms: is a DNA helicase activity
